# endoplasmic reticulum signal sequence receptor activity

Organism: Candidozyma auris
Source: Gene Ontology annotations
Aspect: molecular function
Evidence codes: IEA electronic annotation

Binding to an endoplasmic reticulum signal peptide, a short stretch of amino acids found in a protein that acts as a signal to localize the protein to the endoplasmic reticulum.

Genes annotated directly (3):
- B9J08_000302: enables, IEA
- B9J08_004744: enables, IEA
- CJI97_000302: enables, IEA

Identifier: GO:0030942
Synonyms: ER signal peptide binding
Parent terms: is a signal sequence receptor activity
